microRNA set: Cd40
Species: Mus musculus
Database: miEAA, miRTarBase mature

microRNAs (2):
mmu-miR-15a-5p, mmu-miR-16-5p
